GO term: glycerol catabolic process
Species: Homo sapiens
Database: Gene Ontology annotations
Description: The chemical reactions and pathways resulting in the breakdown of glycerol, 1,2,3-propanetriol, a sweet, hygroscopic, viscous liquid, widely distributed in nature as a constituent of many lipids.
Identifier: GO:0019563
Synonyms: glycerol breakdown; glycerol catabolism; glycerol degradation
Parent terms: is a glycerol metabolic process; is a alditol catabolic process
Aspect: biological process
Evidence codes: IBA biological aspect of ancestor; IEA electronic annotation

Genes annotated directly (1):
- TKFC (triokinase and FMN cyclase): involved in, IBA

Genes annotated directly: involved in, IEA (5):
- GK (glycerol kinase)
- GK2 (glycerol kinase 2)
- GK3 (glycerol kinase 3)
- GK5 (glycerol kinase 5)
- GPD2 (glycerol-3-phosphate dehydrogenase 2)
